tertiary lobe of embryonic/larval lymph gland
Drosophila melanogaster, Alliance of Genome Resources curated wild-type expression

Pair of lymph gland lobes posterior to the secondary lobes. Unlike the more anterior lobes, these are small and elongate. The tertiary lobe is composed of prohemocytes. There may be multiple pairs of these lobes.

Identifier: FBbt:00001671
Synonyms: posterior lymph gland pair; tertiary lobe
Parent terms: is a embryonic/larval lymph gland

Genes expressed here (1):
- eater (eater): (late third instar larval stage, in situ reporter) PMID:21809435
